Transcription factor: ZNF579 (zinc finger protein 579)
Organism: Homo sapiens
Source: TFLink, small- and large-scale evidence

Targets (683):
ATXN7L1 UNC93B1 TP53INP2 KAZALD1 CNEP1R1 GAB1 CMTM4 YKT6 EAF2 CTPS2 DLX1 RAB6A UPP2 PBX2 RARG MOSPD3 ARL2BP ZNF34 CCT4 CGGBP1 NDUFA10 FLVCR1 ISY1 SLC7A8 POLR2D
APBB2 LFNG NHSL3 B4GALT7 TIGD2 SLC9A7 JAGN1 AVL9 FKBPL NRDE2 CIRBP PPP1R9B DBR1 FOXD1 SLC30A6 SERAC1 FBXO31 HIP1R ADI1 IL17RC SETDB2 DAZAP1 DLST RRAGC TMEM39A
NDUFS7 ZNF112 NEDD1 TSFM CALM1 NBPF12 PRRT3 LNPEP CNTD1 KCNAB1 CBX1 ANXA4 UBE4A EARS2 SSBP1 APEX2 TBC1D31 PAIP2B HM13 MFAP3L RPS4X COA3 PPIA KIAA1671 IGSF9B
ZNF521 JARID2 ECSIT PPP4R3A AIMP2 CALM3 EBF4 LSM5 IRF6 ICMT PDE7A H4C1 SLC14A2 PAXX MARS1 DBP SETD7 MEF2A AADAT ZFAND1 ACVR1 MICAL3 RBM4B HSP90AB1 ANGPTL6
MIR9-1HG CALM2 CDC123 ADRM1 SLC25A34 CCDC74A TEP1 EYA3 DUSP6 FAM199X NIPA1 INTS6L ZNF670-ZNF695 PHKB RGS9 FCHSD2 NAA10 NAXE TAF6 FZD1 ITGB2 VGLL4 ARAP1 EIF1AD TMEM164
COMMD10 TMEM205 POU2F3 PLEKHB1 RASA3 TMEM238 PCBP1 GALNT10 IGSF9 FZD4 TRAPPC12 PAPOLA BRI3 KICS2 FHIP1A PHF21A UIMC1 RAB3D ARHGAP5 AGRN SPHK2 ZBTB3 COX15 PRSS8 PPIE
BCL11B KCTD18 FXYD5 ABHD3 TMEM219 CLPTM1 CCT8 INTS7 NME6 MXI1 LMTK3 SPSB1 AFTPH CHRNE ZNF770 DNAAF4 MED15 SEC14L5 DCP1A COX6A1 CHD1 DEF6 SPART GRB14 LPCAT4
NADK SLC67A2 ACY1 RFX2 MAPKAPK5 REEP1 VASP VPS37D APOO RAB25 POFUT4 HDGF KLHDC2 TMEM242 CSNK1G3 CNKSR1 HIF1A TTC4 GAN MRPL13 RHPN2 COX5A KANK2 TMEM161B CORO2A
PIP5KL1 SUN1 ZNF581 ARSD MEX3C HPS6 ATP6AP1L C17orf75 XPC HMGN4 SLC35E2A PRPF18 AARS2 LAD1 ZNF579 CDK20 TPRN SCN8A HDAC5 TATDN2 RAC1 ILF2 COMMD2 PNPLA6 ABR
ZFAND2B TH RHOB COPS7B EML5 AIFM1 ARHGAP4 AKAP10 SLC38A1 KLK6 NUP43 PTPRF LYPD3 NICN1 NPHP3 ISLR2 EFNA5 ZNF213 VTN HES5 MNT NDUFB10 ZNF749 MAP4 RPL18
AK4 DYNC2I1 STXBP5L RPN1 RIN1 PITPNM1 IL1RAP BRD4 UBE2I RPL28 FYTTD1 KCNK1 EXTL3 GPRC5B CYREN GNPTAB ZNF517 ZNF341 HDDC2 CCNB1 SLC10A3 PTPRA ANKRD11 SYBU BBC3
TTC32 CCNG1 PDCL3 VARS1 TMEM182 CDK2AP2 ABCA2 ARNT ARNT2 BRAP GALNT6 ELOVL5 ZNF146 SLC41A2 WIPI2 FAM178B SHFL CCN5 PCF11 ERCC1 TRAPPC8 NDRG3 SRCIN1 PPP1R37 FLT3LG
SLC38A2 PPP2R2A GALNT9 ICE2 MOCS2 TCF3 STK10 NOTCH2NLA GDPD2 PPP1R3E ANKRD13A TMEM42 GLI1 SVOP TEAD1 MRPL54 BANF1 VAT1 ZNF641 SPECC1L HOXD1 LDLRAP1 BLTP2 ZNF181 DNAH11
TRA2A SAMD11 SACK1A SLC16A3 DAGLB PRUNE2 MBNL3 ZNF562 ZNF18 USP48 RNF220 ADGRV1 TYW5 STX16-NPEPL1 MOGS AAAS TMEM44 GRN TRMT1 WBP11 POFUT3 RCC1L SCAPER DNAJC25 GXYLT1
RPS7 NT5DC3 SMARCD2 CCDC74B TCIRG1 CABIN1 TMEM256-PLSCR3 TNNC2 RGS3 CAV2 CLK3 MBNL1 PUS7L MEIOC PGAP1 ZKSCAN1 CLTB HACL2 CTDSP1 ZNF136 RBM8A SLC11A2 CDK5RAP1 UGGT2 NPRL3
RPL24 TSC22D2 RPL7A ZBTB24 MTTP RPL26 SAR1A RPL29 DEF8 FGD3 ADRB3 CDKL4 UGCG PDF TUBGCP2 ACSF2 CEBPG CLP1 CCDC117 BST2 SPRY4 SLF1 RPL39L SPOPL DOC2A
CUTC SAMD4B RRP1 NLGN2 UBFD1 BTG2 SGSM1 SRSF9 SMG7 ESRRB SLC9A6 IQCE TDRD7 CHCHD10 CCDC66 LRAT COPB2 AAK1 RUBCN PLEKHG2 FAM133B UNC13D SH3GL3 TMEM25 IL4R
MYO1C NARS1 CDCA4 GNA13 CEP170 ZNF443 WDR36 LRRC37B ANKLE2 OVOL1 KLHL13 EPOR FAAP20 ZNF596 RPS23 PGPEP1 TNPO2 FNTB PEX14 SLC39A3 MPO STK3 BARD1 IPPK AP1G1
PPIL3 DLG1 KLF4 ASPHD1 FBXO30 PIH1D1 BRMS1L DYNLL1 IER3 FAM220A BLVRA IRX3 GINS3 PLCG2 VPS16 MMP11 SRI PKD1L2 RIOX1 ESR2 PDE11A ZNF799 HTR5A MAP7D1 TMEM191B
TATDN1 KIF22 TJP3 MTBP WNT2B CLPB VAMP4 DNMT3A ABL2 ACLY TUBA1C PTOV1 NDUFB9 YEATS2 GET3 MRI1 INTS13 RAB19 MMP25 TTC14 SMYD4 LUZP1 RAB40C MMP15 ANXA3
SEC22A VPS11 ZNF511-PRAP1 KDM4B EXOSC3 GDPGP1 MACROH2A1 ZNF497 TRIM28 NDFIP1 ITGA3 ECHDC2 BAX RPL11 C7orf25 CEP63 UPF2 DNPEP LIPT2 CRELD1 TRIM39 APBA3 ANKRD2 SLC12A4 GNPNAT1
RNF24 CDK11A ARF1 RUNDC3B DNAJC25-GNG10 KGD4 POLD3 HMCN1 PATL1 VPS51 CNPY4 FZD5 ZBED5 TBC1D1 ZNF233 RNF138 POLR2G TWF2 METAP1 NMNAT3 TFG TRIM41 PLIN3 PIGS TERF2
IGHV1-3 RAB23 ZNF846 ATP13A1 LPCAT1 FOXN3 GYG1 CREB5 CDV3 SDCCAG8 ZNF488 XKR8 HSD17B7 UBE2Q2 WWP2 PRKCI TKT ANKZF1 SLCO3A1 FEM1A DTX4 CLBA1 RBBP5 ADORA2A DNAJB1
ZNF800 TBL2 PMS2 SMTN WDR43 CCN1 ANKEF1 TRIM44 TACR2 LMBR1 TNIK ARHGEF38 STAT6 STX16 MARK2 IZUMO4 GPR160 WDR38 BZW1 C1QBP CASTOR3P XK GABARAPL1 HUS1 MRPL45
CEND1 CTNND2 PIK3R1 SLC35B1 UGP2 LYSMD3 CD2BP2 SNX21 NCK1 C3orf38 MLYCD RYBP VPS26C ZNF511 ARPC5L ITGAL FOXN2 CAB39L HOOK1 BCAS4 KCTD3 SEPHS1 COPS4 EIF4A2 TBCD
GSE1 RPA1 ADAMTS6 UBA52 NBPF19 PDE6D VEPH1 GPD1L VAT1L TRIM7 DPP9 TMEM256 KBTBD11 PLEKHA6 MVB12A CELF1 STXBP3 ZNF566 UNKL BCKDK NR2F2 MECOM CYP1B1 ADNP OSBPL8
PLRG1 NOSIP PDE5A ATG9A MAP1LC3B RSAD1 HOOK2 SOX13 COPS5 CSPP1 BACE1 RBBP6 HSPA12A NUDT5 MAIP1 RANBP2 CDHR3 HDAC6 F2 COMT SIRAL2 CCDC159 NXPH3 RAB3IL1 KCNQ2
ZNF670 NEMF RAP2A UBA2 ASB13 MIB1 PSMG2 KIAA0825
